Organism: Mus musculus
Source: Gene Ontology annotations
Aspect: biological process
Evidence codes: IEA electronic annotation; IMP mutant phenotype; ISO sequence orthology

Genes annotated directly (5):
- Nox1 (NADPH oxidase 1): acts upstream of or within, IMP (positively regulates intrinsic apoptotic signaling pathway in response to oxidative stress) PMID:19661248
- Park7 (Parkinson disease (autosomal recessive, early onset) 7): acts upstream of or within, IMP PMID:22555455
- Sfpq (splicing factor proline/glutamine rich (polypyrimidine tract binding protein associated)): involved in, IEA; ISO
- Sod1 (superoxide dismutase 1, soluble): involved in, IEA; ISO
- Vnn1 (vanin 1): involved in, IMP PMID:15282320

Further genes annotated to more specific terms (4):
Adcy10, Fbxw7, Mcl1, Mmp2

GO term: positive regulation of oxidative stress-induced intrinsic apoptotic signaling pathway
Any process that activates or increases the frequency, rate or extent of an oxidative stress-induced intrinsic apoptotic signaling pathway.
Identifier: GO:1902177
Synonyms: positive regulation of intrinsic apoptotic signaling pathway in response to oxidative stress; up regulation of intrinsic apoptotic signaling pathway in response to oxidative stress; up-regulation of intrinsic apoptotic signaling pathway in response to oxidative stress; upregulation of intrinsic apoptotic signaling pathway in response to oxidative stress
Parent terms: is a regulation of oxidative stress-induced intrinsic apoptotic signaling pathway; is a positive regulation of intrinsic apoptotic signaling pathway
Regulates: positively regulates intrinsic apoptotic signaling pathway in response to oxidative stress
Child terms with annotated genes: positive regulation of oxidative stress-induced neuron intrinsic apoptotic signaling pathway (4)
